GO term: hyperosmotic salinity response
Species: Escherichia coli K-12
Database: Gene Ontology annotations
Description: Any process that results in a change in state or activity of a cell or an organism (in terms of movement, secretion, enzyme production, gene expression, etc.) as a result of detection of, or exposure to, an increase in the concentration of salt (particularly but not exclusively sodium and chloride ions) in the environment.
Identifier: GO:0042538
Synonyms: response to hyperosmotic salt stress
Parent terms: is a hyperosmotic response; is a response to salt stress
Child terms with annotated genes: cellular hyperosmotic salinity response (2)
Aspect: biological process
Evidence codes: IMP mutant phenotype

Genes annotated directly (1):
- ubiG (bifunctional 3-demethylubiquinone-8 3-O-methyltransferase and 2-octaprenyl-6-hydroxyphenol methylase): acts upstream of or within, IMP PMID:24509820

Further genes annotated to more specific terms (2):
- proP (osmolyte:H(+) symporter ProP)
- proQ (RNA chaperone ProQ)
